Organism: Caenorhabditis elegans
Source: WormEnrichr library Phenotypes WormBase 2018
Set type: genes associated with a phenotype

Genes (11):
- dpy-21 (Lysine-specific demethylase 9)
- her-1 (Protein her-1)
- rpn-10 (26S proteasome non-ATPase regulatory subunit 4)
- sdc-1 (C2H2-type domain-containing protein;Zinc finger protein sdc-1)
- sdc-2 (Sex determination and dosage compensation protein sdc-2)
- sdc-3 (Zinc finger protein sdc-3)
- sel-10 (F-box/WD repeat-containing protein sel-10)
- sex-1 (Steroid hormone receptor family member cnr14)
- tra-2 (Sex-determining transformer protein 2)
- ufd-2 (Ubiquitin conjugation factor E4 ufd-2)
- xol-1 (XO lethal protein 1)

Gene list: masculinized WBPhenotype:0001572
